# PURB (purine rich element binding protein B)

Organism: Homo sapiens
Source: ChEA3 tissue library, urinary
Content: genes co-expressed with the factor in samples of this tissue

Co-expressed genes (300):
SMAD5, ZSCAN29, RPL5P20, SOCS4, LATS1, RP11-613H2.2, RBM12B, AC002519.6, RP11-69M1.3, RP11-249L21.4, GXYLT1, ZNF734P, ACTL7A, RP11-182N22.7, JMY, RP11-160C18.5, RLIM, RP11-317N8.4, PPP4R3A, CTB-88F18.2, WIZP1, H3P44, PAICSP4, RPL3P12, DGKZP1,
CTD-2272G21.2, XRCC6P3, AC092664.1, RPL7P21, PAICSP5, GLULP3, HINT3, YME1L1P1, RP11-332G1.1, RPS4XP8, KLHDC10, RPL7AP71, RP11-144L1.8, KRT18P38, RNF169, CTC-303L1.1, HSPA8P11, AC073055.2, TAF1D, RP11-293B20.2, BTBD7, CTC-463N11.1, ZNF507, CTD-2290P7.1, SRP68P2,
CYP51A1P2, RBAK, LL0XNC01-221F2.2, RP11-15H20.2, GS1-259H13.7, ZNF680P1, OSTCP2, RPL27AP8, RP11-170L3.5, PRPS1L1, KB-67B5.12, PIP5K1P2, POM121L14P, IPO7P1, RP11-113I24.1, PCMTD1P2, HSPA8P4, RPS7P12, SETP14, KLHL11, RP11-15P13.1, HNRNPABP1, DCP2, E2F6P3, RP11-478B9.3,
WBP1LP8, RP11-566F5.2, RP11-757H14.2, RPL3P8, CTC-535M15.1, AC136352.2, RPS2P4, SPCS2P3, QRSL1P2, RP11-540B6.2, RP11-436P7.2, NUFIP2, RP11-175E9.2, RP11-124D9.1, LPAR4, CTC-559E9.12, PRPF38AP2, ZNF850, TWF1P1, AC078899.1, OR7E163P, FGFR3P6, RPL9P28, MKI67P1, RP1-212G6.4,
AC019129.1, DCAF13P3, RP11-507K13.4, CH507-210P18.3, SLC25A38P1, RP11-300D11.3, FAM231B, FBXW2, CCNT1, RP11-296E7.1, TERF1P5, FANCD2P2, CTBP2P4, POTEA, UBN2, SLC25A5P3, RP11-173G21.1, VTI1BP2, BICD1P1, CNOT6, LPGAT1, TMEM14DP, RP11-351I21.7, RP11-420K14.1, HNRNPKP2,
AC010878.3, ARL5AP4, KRT8P7, ZFP82, HNRNPA1P32, SLC35G3, SOCS7, PCDHA14, CICP5, RPSAP65, SP1, RC3H2, SMIM13, ZNF614, RP11-157D18.2, ZNF519P3, RP13-228J13.6, HSPA8P5, NOP56, RP11-47F1.1, RP11-536C10.12, ZC3H11A, CCNJP1, CTC-308K20.3, RP11-419L20.2,
HNRNPLP1, PCDHGB8P, MTX3, MSL1, THAP12P8, RPS2P35, KRT18P65, EIF3LP1, RBMXP2, ZPR1, RP11-25H11.1, KMT2D, ZBED6, CTB-78O21.1, ZNF724, LMTK2, HECA, ZFX, RPL7AP30, ZNF551, UBE3AP2, RPL5P9, FEM1B, VDAC1P1, AKAP10,
HSPA8P9, RPL21P110, FMR1, KCTD9P1, CHCHD2P9, ZNF106, HRK, CTD-2647E9.1, PPARGC1B, RPL37AP1, ALG10B, NSD1, SAMD8, PRDX3P1, KHSRPP1, HNRNPA1P45, CTD-2319I12.3, RPL7AP10, SALL1P1, VIRMA, HSP90AA2P, STAG2, LSM11, EEF1A1P30, PANK3,
RBBP4P5, AC093698.1, POMK, HNRNPA1P65, HNRNPKP3, EEF1A1P14, ZNF800, RP11-616L12.4, ZNF678, LCOR, PDZD8, GTF3C4, EIF4A1P1, RPS15AP36, RP11-428G5.7, RP11-378G13.2, FLVCR1, AKAP11, ZNF107, ZNF260, SENP2, DSTYK, FOXO3, AFF4, RPL7P24,
NR1D2, AGO2, ZBTB26, THAP12, SETP3, PSAT1P1, RP11-374M1.9, CCSAP, RPL6P27, RP3-472M2.2, RC3H1, ADNP, KAT6A, PRR25, THAP12P3, RP5-874C20.7, RP11-565J7.1, PLEKHA3, MRPS30, KICS2, PSMC1P11, LRP6, WBP11P1, CTC-455F18.3, UBE2W,
SUV39H2, TRRAP, GAPDHP73, RP11-473P24.2, PPP1R15B, BMPR1AP2, AP000619.6, RPS4XP1, SLC30A10, RP11-397J20.1, AC005014.5, FOXK1, DCAF10, PCDHGA9, ZBTB10, GGN, RP13-88F20.1, BORCS5, NUDT19, BP-2171C21.4, TTPAL, SIAE, RP3-339A18.3, POU2F1, NUTM2HP,
MAP3K2, ZFP30, ZKSCAN1, RP11-114M5.1, CACUL1, USP46, ZBTB37, PAN3, RP11-244F12.1, MAFF, CBX5, RP5-1107A17.2, SENP5, CTDSPL2, RPL9P18, RP11-100N21.1, ZNF451, TMEM170B, MSL2, ZNF318, SINHCAFP3, DDI2, BRI3BP, ZZZ3, RPS3AP30
